# SPTBN2

Organism: Homo sapiens
Source: miEAA, miRTarBase mature

microRNAs (46):
- hsa-let-7b-5p
- hsa-miR-106a-3p
- hsa-miR-1292-5p
- hsa-miR-1343-3p
- hsa-miR-1587
- hsa-miR-16-5p
- hsa-miR-18a-3p
- hsa-miR-193b-3p
- hsa-miR-222-3p
- hsa-miR-2355-5p
- hsa-miR-3189-3p
- hsa-miR-330-5p
- hsa-miR-335-5p
- hsa-miR-3620-5p
- hsa-miR-3689d
- hsa-miR-377-5p
- hsa-miR-4446-3p
- hsa-miR-4471
- hsa-miR-4492
- hsa-miR-4498
- hsa-miR-450a-1-3p
- hsa-miR-4645-3p
- hsa-miR-4656
- hsa-miR-4675
- hsa-miR-4684-3p
- hsa-miR-4709-5p
- hsa-miR-4733-5p
- hsa-miR-4741
- hsa-miR-4802-3p
- hsa-miR-5001-5p
- hsa-miR-5190
- hsa-miR-542-3p
- hsa-miR-584-3p
- hsa-miR-6086
- hsa-miR-6134
- hsa-miR-665
- hsa-miR-6783-3p
- hsa-miR-6829-5p
- hsa-miR-6840-3p
- hsa-miR-6851-5p
- hsa-miR-6880-5p
- hsa-miR-6886-3p
- hsa-miR-762
- hsa-miR-7847-3p
- hsa-miR-8059
- hsa-miR-938
